Effector memory CD4+ T cell, Pancreatic islet
Mus musculus, CellMarker 2.0

Cell Ontology: CL:0000905
Papers: Fast, sensitive, and accurate integration of single cell data with Harmony. Nature methods 2019 (PMID 31740819)
Tissue: Pancreatic islet
Condition: normal

Marker genes (1):
- Cd4 (CD4 antigen): experiment (PMID 31740819)
